regulation of DNA-templated transcription in response to stress (GO:0043620)
Rattus norvegicus, miEAA, GO Annotations indirect mature

microRNAs (2):
rno-miR-29a-3p, rno-miR-21-5p
